Organism: Danio rerio
Source: Gene Ontology annotations
Aspect: biological process
Evidence codes: IEA electronic annotation

Genes annotated directly (2):
- cst14a.1 (cystatin 14a, tandem duplicate 1): involved in, IEA
- cst14b.1 (cystatin 14b, tandem duplicate 1): involved in, IEA

GO term: cellular response to bacterial lipoprotein
Any process that results in a change in state or activity of a cell (in terms of movement, secretion, enzyme production, gene expression, etc.) as a result of a bacterial lipoprotein stimulus.
Identifier: GO:0071220
Parent terms: is a response to bacterial lipoprotein; is a cellular response to molecule of bacterial origin
